# negative regulation of TOR signaling (GO:0032007)

Organism: Danio rerio
Source: FishEnrichr library GO Biological Process 2018
Set type: genes annotated to a Gene Ontology biological process

Genes (26):
akt1s1, depdc5, grk5l, nim1ka, nprl2, nprl3, prex1, prex2, prkaa1, rnf152, samtor, sesn1, sesn2, sesn3, sh3bp4a, si:ch211-125a15, si:ch211-22d5, si:zfos-80g12, sik1, sik2a, sik2b, tbc1d7, tnfaip8l1, tsc1a, tsc1b,
tsc2
